Organism: Homo sapiens
Source: Orphanet rare diseases and associated genes

Associated genes (1):
- PGM3 (phosphoglucomutase 3): disease-causing germline mutation(s), PMID:24589341 PMID:24931394

Disease: PGM3-CDG
A rare congenital disorder of glycosylation caused by mutations in the PGM3 gene and characterized by neonatal to childhood onset of recurrent bacterial and viral infections, inflammatory skin diseases, atopic dermatitis and atopic diatheses, and marked serum IgE elevation. Early neurologic impairment is evident including developmental delay, intellectual disability, ataxia, dysarthria, sensorineural hearing loss, myoclonus and seizures.
Identifier: ORPHA:443811
Parent terms: is a Disorder of multiple glycosylation; is a Rare syndromic intellectual disability without multiple congenital anomalies/dysmorphic syndrome; is a Hyper-IgE syndrome
